Organism: Mus musculus
Source: Gene Ontology annotations
Aspect: biological process
Evidence codes: IBA biological aspect of ancestor; IEA electronic annotation; IMP mutant phenotype; ISO sequence orthology; ISS sequence or structural similarity

Genes annotated directly (10):
- Cep135 (centrosomal protein 135): involved in, IEA; ISO
- Cep250 (centrosomal protein 250): involved in, ISS; IEA; ISO
- Cep44 (centrosomal protein 44): involved in, ISS; IBA; IEA; ISO
- Cep68 (centrosomal protein 68): involved in, IEA; ISO
- Cntln (centlein, centrosomal protein): involved in, IBA; IEA; ISO
- Crocc (ciliary rootlet coiled-coil, rootletin): involved in, IEA; ISO
- Dctn1 (dynactin 1): involved in, ISS; IEA; ISO
- Kif3a (kinesin family member 3A): involved in, IMP PMID:23386061
- Rttn (rotatin): involved in, IBA
- Sgo1 (shugoshin 1): acts upstream of or within, IMP PMID:18331714; ISO PMID:18331714 | involved in, ISS; IBA; IEA; ISO

GO term: centriole-centriole cohesion
The cell cycle process in which the two centrioles within a centrosome remain tightly paired.
Identifier: GO:0010457
Parent terms: is a cell cycle process; part of centrosome cycle
